Organism: Homo sapiens
Source: miEAA, GO Annotations indirect mature

microRNAs (11):
hsa-miR-124-3p, hsa-miR-1913, hsa-miR-3189-5p, hsa-miR-324-3p, hsa-miR-4286, hsa-miR-4758-3p, hsa-miR-5699-5p, hsa-miR-6752-3p, hsa-miR-6887-3p, hsa-miR-7106-3p, hsa-miR-7113-3p

microRNA set: ER-dependent peroxisome localization (GO:0106101)
